Cell type: Central memory CD4+ T cell, Spleen
Species: Homo sapiens
Database: CellMarker 2.0
Papers: Single-cell RNA sequencing reveals the heterogeneity of liver-resident immune cells in human. Cell discovery 2020 (PMID 32351704)
Tissue: Spleen
Condition: normal

Marker genes (9):
- CCR7 (C-C motif chemokine receptor 7): experiment (PMID 32351704)
- LEF1 (lymphoid enhancer binding factor 1): experiment (PMID 32351704)
- MAL (mal, T cell differentiation protein (MAL blood group)): experiment (PMID 32351704)
- MYC (MYC proto-oncogene, bHLH transcription factor): experiment (PMID 32351704)
- NOSIP (nitric oxide synthase interacting protein): experiment (PMID 32351704)
- SELL (selectin L): experiment (PMID 32351704)
- SOCS3 (suppressor of cytokine signaling 3): experiment (PMID 32351704)
- TCF7 (transcription factor 7): experiment (PMID 32351704)
- TSHZ2 (teashirt zinc finger homeobox 2): experiment (PMID 32351704)
